Organism: Mus musculus
Source: CellMarker 2.0
Tissue: Lung
Condition: normal

Marker genes (2):
- Cd34 (CD34 antigen): experiment (PMID 31744834)
- Kit (Kit proto-oncogene receptor tyrosine kinase): experiment (PMID 31744834)

Cell type: Common myeloid progenitor cell, Lung
Cell Ontology: CL:0000839
Papers: Airway G-CSF identifies neutrophilic inflammation and contributes to asthma progression. The European respiratory journal 2019 (PMID 31744834)
